Regulon: AIL6 binding targets
Species: Arabidopsis thaliana
Database: Plant Cistrome DAP-seq (O'Malley et al. 2016)
Family: AP2EREBP
Product: AINTEGUMENTA-like 6
GEO sample: GSM1925121
Assay: DAP-seq on native, methylated leaf genomic DNA
Peaks: 541
Target rule: peak summit from 1,000 bp upstream to 200 bp downstream of the gene start

Genes with a peak near their start (131):
ACO3, AO, APC7, ARF18, AT1G06100, AT1G07440, AT1G33290, AT1G35461, AT1G35617, AT1G42960, AT1G48090, AT1G50740, AT1G55760, AT1G65080, AT1G67670, AT1G68430, AT1G73120, AT1G73130, AT1G75340, AT1G75400, AT2G01010, AT2G01020, AT2G01021, AT2G01023, AT2G05914,
AT2G07687, AT2G10340, AT2G10931, AT2G14692, AT2G15730, AT2G19930, AT2G19940, AT2G31920, AT2G34010, AT2G36670, AT2G38710, AT2G39100, AT2G43270, AT2G43280, AT2G45730, AT2G45860, AT2G45870, AT2G47680, AT2G47690, AT2G47780, AT3G06340, AT3G22430, AT3G26742, AT3G29036, AT3G29830,
AT3G30230, AT3G30235, AT3G30456, AT3G30705, AT3G41762, AT3G41768, AT3G41979, AT3G42060, AT3G43280, AT3G43574, AT3G43833, AT3G44180, AT3G45275, AT3G49668, AT3G51090, AT3G52620, AT3G54000, AT3G58540, AT3G59052, AT3G61080, AT3G61826, AT3G61827, AT4G02910, AT4G03830, AT4G06536,
AT4G07666, AT4G08593, AT4G08868, AT4G14905, AT4G17720, AT4G19870, AT4G29090, AT4G31170, AT4G31180, AT4G36150, AT4G39320, AT5G01080, AT5G03020, AT5G04310, AT5G14495, AT5G17070, AT5G24500, AT5G26270, AT5G27889, AT5G28180, AT5G28720, AT5G33806, AT5G35631, AT5G35640, AT5G35940,
AT5G40645, AT5G45030, AT5G46310, AT5G65120, BPC7, DOF2.4, FUT10, FUT5, GSTT2, GYRA, LACS7, LSM1A, MAM1, MAP65-5, MCT2, MIR396a, NAC060, PAO3, PEX11D, PEX11E, PGN, PKT3, PRP4, PUP16, PYL6,
ROPGEF13, RPA1A, RPA70C, SDH2-2, SLK3, TUB2
